Kinase: MAP3K14 (mitogen-activated protein kinase kinase kinase 14)
Organism: Homo sapiens
Source: KEA3, prePPI library
Content: binding partners predicted by PrePPI

Interacting proteins (555):
AAK1, ABI3, ABL1, ABL2, ACAP1, ACTG1, ACVR1B, ACVR1C, ACVR2A, ACVR2B, ACVRL1, ADRB2, AGAP5, AKT1, AKT2, AKT3, ALK, ALPL, AMHR2, ANKRD54, APOL3, AR, ARAF, ARHGEF18, ARRB2,
ATM, ATP5F1A, AURKA, AURKC, AXIN1, AXL, BAG2, BCL10, BCL3, BIN1, BIRC2, BIRC3, BIRC7, BLK, BMPR1A, BMPR2, BRAF, BRCA1, BRSK1, BRSK2, BTK, BTRC, BYSL, C1QBP, CACNB1,
CAD, CAMK1, CAMK1D, CAMK1G, CAMK2A, CAMK4, CAMKK1, CAMKK2, CAMKV, CAMTA2, CANT1, CARD11, CARD9, CASP1, CASP10, CASP3, CASP8, CAV3, CCND1, CCND3, CD40, CD74, CD8A, CDC37, CDC42BPB,
CDK10, CDK11A, CDK11B, CDK12, CDK13, CDK14, CDK16, CDK18, CDK2, CDK20, CDK3, CDK9, CDKL1, CDKL2, CFLAR, CHUK, CISH, CIT, CLCF1, CLK1, CLK4, COBL, CSK, CSNK1A1, CSNK1A1L,
CSNK1D, CSNK1E, CSNK1G1, CSNK1G2, CSNK2A1, CSNK2A2, CTNNB1, CXXC5, DAPK1, DAPK2, DAPK3, DBNL, DCLK1, DCLK3, DDR2, DDX21, DDX3X, DDX5, DHX9, DMPK, DNAJA1, DYRK1A, DYRK1B, DYRK2, EDAR,
EEF1A1, EEF1D, EGFR, EIF2AK3, ELP1, EP300, EPHA1, EPHA10, EPHA5, EPHA8, EPHB3, EPHB6, EPRS1, ERBB2, ERBB3, ERBB4, ERN1, ERN2, ESR1, EXOSC10, FADD, FASLG, FAU, FBL, FES,
FGFR1, FGFR3, FGFR4, FKBP1A, FLNA, FLT1, FOXO1, FYB2, FYN, GAPDH, GIT1, GLUD1, GPANK1, GRB10, GRB14, GRB2, GRB7, GRK1, GRK2, GRK4, GRK5, GRK6, GRWD1, GSK3A, GSK3B,
GUCY2D, H1-4, HBEGF, HCK, HCLS1, HGS, HHEX, HIPK1, HIPK2, HIPK3, HIPK4, HNRNPA1, HNRNPM, HNRNPU, HSP90AA1, HSP90AB1, HSPA1L, HSPA5, HSPA6, HSPA8, HSPA9, IARS1, IGF1R, IKBKB, IKBKE,
IKBKG, ILF2, ILK, INSR, INSRR, IRAK1, IRAK2, IRAK4, ITK, ITSN1, JAK1, JAK2, JAK3, KALRN, KIT, KSR1, LATS1, LATS2, LCK, LILRB1, LIMK1, LIMK2, LITAF, LMTK3, LRRK1,
LRRK2, LYN, MADD, MAK, MALT1, MAP2K3, MAP2K4, MAP2K5, MAP2K7, MAP3K1, MAP3K10, MAP3K11, MAP3K12, MAP3K13, MAP3K14, MAP3K15, MAP3K19, MAP3K2, MAP3K20, MAP3K21, MAP3K3, MAP3K4, MAP3K5, MAP3K6, MAP3K7,
MAP3K8, MAP3K9, MAP4K1, MAP4K2, MAP4K4, MAP4K5, MAPK11, MAPK15, MAPK3, MAPK6, MAPK7, MAPK8IP1, MAPK8IP2, MAPK8IP3, MAPKAPK2, MAPKAPK5, MARK2, MARK3, MARK4, MAST1, MAST2, MAST3, MAST4, MASTL, MATK,
MAVS, MELK, MIA3, MIB2, MIER1, MINK1, MKNK2, MNMIP1, MOK, MOS, MSN, MTOR, MUL1, MYBBP1A, MYD88, MYLK2, MYLK3, NDFIP2, NEDD4, NEK10, NEK3, NEK5, NEK6, NEK8, NEK9,
NFKB2, NFKBIA, NFKBIB, NFKBID, NFKBIE, NKD2, NOTCH1, NOTCH2, NPM1, NRBP1, NRBP2, NTRK1, NTRK2, NUAK1, NUAK2, NUCLEOLIN, OXSR1, PABPC1, PAK1, PAK2, PAK3, PAK4, PAK5, PAK6, PDGFRA,
PDGFRB, PDPK1, PDPK2P, PEBP1, PELI3, PHKG1, PHKG2, PHLDA3, PIM1, PIM2, PIM3, PINK1, PKMYT1, PKN1, PKN3, PLEKHG5, PLK1, PLK2, PLK3, PLK5, PNCK, PPM1A, PRAG1, PRKAA1, PRKAB1,
PRKACA, PRKACB, PRKACG, PRKAR1B, PRKAR2A, PRKCA, PRKCB, PRKCD, PRKCE, PRKCG, PRKCH, PRKCI, PRKCQ, PRKCZ, PRKD1, PRKD2, PRKD3, PRKG2, PRKX, PRP4K, PSKH1, PSKH2, PTK2B, PTK6, QARS1,
RAF1, RAP1B, RARS1, RB1, RBCK1, RELA, REN, RET, RHOA, RHOC, RIPK1, RIPK2, RIPK3, RNF31, ROCK1, ROCK2, RPL10, RPL10A, RPL10L, RPL11, RPL13, RPL14, RPL18, RPL22, RPL23,
RPL24, RPL27, RPL27A, RPL3, RPL30, RPL32, RPL35, RPL4, RPL5, RPL6, RPL7, RPL7A, RPL8, RPL9, RPLP0P6, RPLP2, RPS10, RPS11, RPS12, RPS13, RPS15A, RPS16, RPS17, RPS18, RPS20,
RPS23, RPS24, RPS3, RPS3A, RPS4X, RPS5, RPS6, RPS6KA1, RPS6KA2, RPS6KA3, RPS6KA4, RPS6KB1, RPS6KB2, RPS6KC1, RPS6KL1, RPS8, RPS9, RRP12, RSL1D1, RUVBL1, RUVBL2, S100A4, SBK2, SCYL2, SFN,
SFPQ, SGK1, SGK2, SGK3, SH2B2, SIK1, SIK2, SIK3, SLC9A1, SMAD3, SNCA, SOCS1, SOCS3, SORBS3, SOX2, SPEG, SQSTM1, SRC, SRMS, SSB, STAT1, STAT3, STAU1, STK10, STK11,
STK17B, STK24, STK25, STK3, STK31, STK32B, STK32C, STK35, STK36, STK4, STK40, STRADA, STUB1, SYK, TAB2, TANK, TAOK1, TAOK2, TAOK3, TBK1, TEC, TEK, TESK1, TFG, TGFBR1,
TGFBR2, TICAM1, TIMM50, TLK2, TLR9, TNF, TNFRSF1A, TNFSF11, TNIK, TNIP2, TNK1, TRAF1, TRAF2, TRAF3, TRAF3IP2, TRAF4, TRAF5, TRAF6, TRIB2, TRIB3, TRIM28, TSC2, TSR1, TSSK1B, TSSK2,
TSSK3, TSSK4, TSSK6, TTBK1, TTBK2, TUBB, TUBB2B, TUBB4A, TYK2, UBC, UBD, UBE2V1, ULK1, ULK2, ULK3, VAV1, VAV2, VRK3, WNK2, WWC1, YBX1, YBX3, YWHAB, YWHAE, YWHAG,
YWHAH, YWHAQ, YWHAZ, ZAP70, ZFP91
